Gene set: PC(20:0/20:5(5Z,8Z,11Z,14Z,17Z))
Species: Homo sapiens
Database: Harmonizome dataset HMDB Metabolites of Enzymes
Link: http://www.hmdb.ca/metabolites/HMDB08281
Set type: metabolite
Association: protein-metabolite associations by manual literature curation
Measurement: association by literature curation

Genes (77):
- ABCB4 (ATP binding cassette subfamily B member 4)
- APOA5 (apolipoprotein A5)
- ARFGAP1 (ARF GTPase activating protein 1)
- ATP10A (ATPase phospholipid transporting 10A (putative))
- ATP10B (ATPase phospholipid transporting 10B (putative))
- ATP10D (ATPase phospholipid transporting 10D (putative))
- ATP11A (ATPase phospholipid transporting 11A)
- ATP11B (ATPase phospholipid transporting 11B (putative))
- ATP11C (ATPase phospholipid transporting 11C (ATP11C blood group))
- ATP8A1 (ATPase phospholipid transporting 8A1)
- ATP8A2 (ATPase phospholipid transporting 8A2)
- ATP8B1 (ATPase phospholipid transporting 8B1)
- ATP8B2 (ATPase phospholipid transporting 8B2)
- ATP8B3 (ATPase phospholipid transporting 8B3)
- ATP8B4 (ATPase phospholipid transporting 8B4 (putative))
- ATP9A (ATPase phospholipid transporting 9A)
- BDH1 (3-hydroxybutyrate dehydrogenase 1)
- CEPT1 (choline/ethanolamine phosphotransferase 1)
- CHKA (choline kinase alpha)
- CHPT1 (choline phosphotransferase 1)
- CLC (Charcot-Leyden crystal galectin)
- LCAT (lecithin-cholesterol acyltransferase)
- LPCAT1 (lysophosphatidylcholine acyltransferase 1)
- LPCAT2 (lysophosphatidylcholine acyltransferase 2)
- LPCAT3 (lysophosphatidylcholine acyltransferase 3)
- LRAT (lecithin retinol acyltransferase)
- LYPLA1 (lysophospholipase 1)
- LYPLA2 (lysophospholipase 2)
- MOGAT2 (monoacylglycerol O-acyltransferase 2)
- PCTP (phosphatidylcholine transfer protein)
- PCYT1A (phosphate cytidylyltransferase 1A, choline)
- PCYT1B (phosphate cytidylyltransferase 1B, choline)
- PEBP1 (phosphatidylethanolamine binding protein 1)
- PEBP4 (phosphatidylethanolamine binding protein 4)
- PEMT (phosphatidylethanolamine N-methyltransferase)
- PITPNA (phosphatidylinositol transfer protein alpha)
- PITPNB (phosphatidylinositol transfer protein beta)
- PITPNM1 (phosphatidylinositol transfer protein membrane associated 1)
- PITPNM2 (phosphatidylinositol transfer protein membrane associated 2)
- PITPNM3 (PITPNM family member 3)
- PLA2G10 (phospholipase A2 group X)
- PLA2G12A (phospholipase A2 group XIIA)
- PLA2G12B (phospholipase A2 group XIIB)
- PLA2G15 (phospholipase A2 group XV)
- PLA2G1B (phospholipase A2 group IB)
- PLA2G2A (phospholipase A2 group IIA)
- PLA2G2C (phospholipase A2 group IIC)
- PLA2G2D (phospholipase A2 group IID)
- PLA2G2E (phospholipase A2 group IIE)
- PLA2G2F (phospholipase A2 group IIF)
- PLA2G3 (phospholipase A2 group III)
- PLA2G4A (phospholipase A2 group IVA)
- PLA2G4B (phospholipase A2 group IVB)
- PLA2G4C (phospholipase A2 group IVC)
- PLA2G4D (phospholipase A2 group IVD)
- PLA2G4E (phospholipase A2 group IVE)
- PLA2G4F (phospholipase A2 group IVF)
- PLA2G5 (phospholipase A2 group V)
- PLA2G6 (phospholipase A2 group VI)
- PLB1 (phospholipase B1)
- PLCD3 (phospholipase C delta 3)
- PLD1 (phospholipase D1)
- PLD2 (phospholipase D2)
- PLD3 (phospholipase D family member 3)
- PLD4 (phospholipase D family member 4)
- PLD6 (phospholipase D family member 6)
- PLSCR1 (phospholipid scramblase 1)
- PLSCR2 (phospholipid scramblase 2)
- PLSCR3 (phospholipid scramblase 3)
- PLSCR4 (phospholipid scramblase 4)
- PLSCR5 (phospholipid scramblase family member 5)
- PLTP (phospholipid transfer protein)
- PNPLA6 (patatin like domain 6, lysophospholipase)
- PTDSS1 (phosphatidylserine synthase 1)
- SCGB1A1 (secretoglobin family 1A member 1)
- SGMS1 (sphingomyelin synthase 1)
- SGMS2 (sphingomyelin synthase 2)
